Organism: Mus musculus
Source: Enrichr library MGI Mammalian Phenotype 2017
Set type: genes associated with a phenotype

Genes (13):
- Ccnd1 (cyclin D1)
- Chst8 (carbohydrate sulfotransferase 8)
- Esr1 (estrogen receptor 1 (alpha))
- Gabrd (gamma-aminobutyric acid (GABA) A receptor, subunit delta)
- Glb1 (galactosidase, beta 1)
- Grin1 (glutamate receptor, ionotropic, NMDA1 (zeta 1))
- Inhbb (inhibin beta-B)
- Magel2 (MAGE family member L2)
- Per2 (period circadian clock 2)
- Sftpb (surfactant associated protein B)
- Slc7a7 (solute carrier family 7 (cationic amino acid transporter, y+ system), member 7)
- Tfap2a (transcription factor AP-2, alpha)
- Tph2 (tryptophan hydroxylase 2)

Gene set: MP:0001385 pup cannibalization
